Structure: ABalpaaapp
Species: Caenorhabditis elegans
Database: Alliance of Genome Resources curated wild-type expression
Description: embryonic cell
Identifier: WBbt:0006262
Parent terms: is a embryonic cell

Genes expressed here (2):
- egl-18 (Putative transcription factor egl-18): (Nematoda Life Stage, in situ reporter) PMID:11532911
- elt-6 (Transcription factor elt-6): (Nematoda Life Stage, in situ reporter) PMID:11532911
